Disease: autosomal dominant nonsyndromic deafness 83
Species: Drosophila melanogaster
Database: Alliance of Genome Resources disease annotations
Description: An autosomal dominant nonsyndromic deafness that has material basis in heterozygous mutation in the MAP1B gene on chromosome 5q13.
Identifier: DOID:0070609
Synonyms: DEAFNESS, AUTOSOMAL DOMINANT 83; DFNA83; HEARING LOSS, AUTOSOMAL DOMINANT 83
Parent terms: is a autosomal dominant nonsyndromic deafness
Evidence codes: IEA electronic annotation

Associated genes (1):
- futsch (futsch): implicated via orthology, IEA based on MAP1B (Hsa), Map1b (Mmu)
